NAP1L2
Homo sapiens, miEAA, miRTarBase mature

microRNAs (2):
hsa-miR-142-3p, hsa-miR-369-3p
